# TG(24:0/18:4(6Z,9Z,12Z,15Z)/20:4(8Z,11Z,14Z,17Z))

Organism: Homo sapiens
Source: Harmonizome dataset HMDB Metabolites of Enzymes
Set type: metabolite
Association: protein-metabolite associations by manual literature curation
Measurement: association by literature curation

Genes (34):
APOA1, APOA4, APOA5, APOB, APOC3, APOE, CD36, CEL, CES1, CETP, CPT1A, CPT1B, CPT2, DGAT1, DGAT2, LIPA, LIPC, LIPE, LIPF, LIPG, LPL, MGLL, MOGAT1, MOGAT2, MOGAT3,
MTTP, P4HB, PLB1, PNLIP, PNLIPRP1, PNLIPRP2, PNPLA3, PNPLA4, SLC27A1

Link: http://www.hmdb.ca/metabolites/HMDB47600
